Fructosuria
Mus musculus, SMPDB, Enrichment Map gene sets

Identifier: SMP0000561
Note: members projected from human orthologs

Genes (18):
- Akr1b1 (aldo-keto reductase family 1 member B)
- Aldoa (aldolase A, fructose-bisphosphate)
- Aldob (aldolase B, fructose-bisphosphate)
- Fbp1 (fructose bisphosphatase 1)
- Fcsk (fucose kinase)
- Fpgt (fucose-1-phosphate guanylyltransferase)
- Gfus (GDP-L-fucose synthase)
- Gmds (GDP-mannose 4, 6-dehydratase)
- Gmppb (GDP-mannose pyrophosphorylase B)
- Hk1 (hexokinase 1)
- Khk (ketohexokinase)
- Mpi (mannose phosphate isomerase)
- Pfkfb1 (6-phosphofructo-2-kinase/fructose-2,6-biphosphatase 1)
- Pfkl (phosphofructokinase, liver, B-type)
- Phpt1 (phosphohistidine phosphatase 1)
- Pmm1 (phosphomannomutase 1)
- Sord (sorbitol dehydrogenase)
- Tpi1 (triosephosphate isomerase 1)
